Organism: Homo sapiens
Source: DGIdb

Targets (4):
- CYP1A2 (cytochrome P450 family 1 subfamily A member 2): DTC
- CYP2C19 (cytochrome P450 family 2 subfamily C member 19): DTC
- CYP2D6 (cytochrome P450 family 2 subfamily D member 6 (gene/pseudogene)): DTC
- CYP3A4 (cytochrome P450 family 3 subfamily A member 4): DTC

Compound: FIPEXIDE
